microRNA set: peptidyl-lysine monomethylation (GO:0018026)
Species: Mus musculus
Database: miEAA, GO Annotations indirect mature

microRNAs (23):
mmu-miR-5116, mmu-miR-9-5p, mmu-miR-24-3p, mmu-miR-324-3p, mmu-miR-465c-5p, mmu-miR-301b-3p, mmu-miR-7b-5p, mmu-miR-185-5p, mmu-miR-377-3p, mmu-miR-882, mmu-miR-342-3p, mmu-miR-136-5p, mmu-miR-223-3p, mmu-miR-149-5p, mmu-miR-541-5p, mmu-miR-465a-5p, mmu-miR-3065-5p, mmu-miR-15a-5p, mmu-miR-582-5p, mmu-miR-181a-5p, mmu-miR-3473a, mmu-miR-34b-5p, mmu-miR-465b-5p
